# homogentisate 1,2-dioxygenase activity

Organism: Rattus norvegicus
Source: Gene Ontology annotations
Aspect: molecular function
Evidence codes: IBA biological aspect of ancestor; IEA electronic annotation; ISO sequence orthology

Catalysis of the reaction: homogentisate + O2 = 4-maleylacetoacetate + H+.

Genes annotated directly (1):
- Hgd (homogentisate 1, 2-dioxygenase): enables, IEA; IBA; ISO

Identifier: GO:0004411
Parent terms: is a oxidoreductase activity, acting on single donors with incorporation of molecular oxygen, incorporation of two atoms of oxygen
